Gene set: ILsoVL(WBbt:0004503)
Species: Caenorhabditis elegans
Database: WormEnrichr library Anatomic Associations WormBase 2018
Set type: genes associated with an anatomical structure

Genes (11):
inx-12, lev-8, ptr-10, inx-8, itx-1, pnc-1, ets-4, dpy-31, gsp-4, inx-13, wrt-6
